DNMT3B-19796622
Mus musculus, Enrichr library ESCAPE

Study: PMID:19796622
Set type: gene sets from embryonic stem cell studies: binding targets, perturbation responses, interactions and screen hits
Resource: http://www.maayanlab.net/ESCAPE/

Up-regulated or higher (349):
Klra20, Glt28d2, Cxcl5, Lyrm1, Plppr4, Mfsd6, Serpinb10, Spata31d1e, Itga11, 9430085M18Rik, Rfx4, Csta2, Ms4a7, Kcne3, Hesx1, 2210016H18Rik, Pbld1, Ldlrad4, Il7r, Pla2g12b, Obscn, Zfp781a, Hsd17b6, Pou5f1, Nipal2,
Fam24b, Pde7b, LOC633716, E230001N04Rik, 3110054G05Rik, Magea9, Acp7, 2610300M13Rik, Zfp334, Myl10, LOC330599, Gm4890, A730011C13Rik, Daam2, 6230400D17Rik, Ssmem1, Uroc1, 2210406O10Rik, Ca10, Lox, Tcam1, Cyp4f14, B930046K06Rik, Sez6, Serpinb1b,
Mybl2, Slc51a, Prtn3, Guca2a, Cdx2, Npm3, Rasd1, Serpina3h, 2810455O05Rik, EG639418, Naaladl1, 2310003L06Rik, Slc5a1, C130040N14Rik, Pou4f3, D930028M14Rik, Camk2a, Tmem252, Brinp2, Btg1b, Ahsp, Mtarc1, Trim43a, Prdm16, Gm5590,
Mybpc1, H3c13, Npy, Gm11523, Synpr, Dyrk4, C2cd4d, Tcf21, 4833419E13Rik, Sapcd1, Cyp2j13, Nostrin, Cav2, Ltc4s, Tnni3k, Tspear, Ptgs2, Gata6, Il31, Itgam, Sowahb, Ssxb2, Hoxa2, Ptpn20, Cd27,
Or51i2, Rnf223, Mid2, Flicr, Tbc1d30, Sox17, Or6c76b, Ldb2, Gpr55, C330022C24Rik, Tcte2, Gcgr, Mall, 6030442E23Rik, Klk1b26, Gm6521, Hhat, Tmem100, 1700034H15Rik, Rad51d, 5830433I10Rik, Cplx2, Efcab9, Boc, Hs3st4,
Opn4, Hbb-bh1, Apob, Zfp933, Myoz3, Tacstd2, She, Erg, Cysrt1, Hspb2, Clec2l, Gm13016, Aebp2, C1qtnf9, BC002230, Reno1, Tmem217, Dkk1, Lhx3, Pramel6, Fancd2, Zfp189, Tas1r2, Pigt, Cidec,
2310069B03Rik, A830008E24Rik, Cdkn2a, Zfp820, Ube2ql1, Tlx3, Gm11696, Astn1, Tfec, Irs4, 2900026A02Rik, Foxa2, Arl6ip5, Mnx1, Ston1, 9430069I07Rik, Tmprss11d, Crygn, Dram1, Susd1, Grip2, Slc18a3, Slc60a2-ps1, Evx1, Pof1b,
Slc10a4, 1700046C09Rik, Gramd1c, Irs1, Prg4, Dlg4, Gm16489, Xkr4, Becn2, Sohlh1, Med12, D130076A03Rik, Slc26a9, Gm839, Slc44a3, BC051142, Alox15, Icam2, Tmem35a, Prss23, Lrfn1, 2810403D21Rik, Pax2, 2210416O15Rik, Kis2,
Lrrc10, St8sia4, Col4a5, Tppp, Slc25a18, Endou, Tgoln2, Chtf8, Grid2, Gm5134, Pttg1ip2, 4930591A17Rik, Il24, Pramel7, 1700121N20Rik, Or13a27, Or12k8, Cryba4, Fam221b, Pcdhac2, Sox7, Adipoq, Tspan32, Entpd2, Alox12e,
Gm20558, P2ry12, Nlrp1c-ps, Tgfb2, Stk32c, Spaca4, Prkar1b, Krt9, Lhx1, Tzmp1, Stmn4, Rgs1, Cst13, Gucy1b1, Cabs1, Wnt3a, Zbtb33, Gdf11, Wipf1, Defb19, Klk6, Oas1d, Tatdn2, Muc4, Arhgap20,
Gcnt3, Zfp973, Cdh17, Zbtb42, Chrnb2, Itgb8, Synpo2l, Noxa1, Aoc3, Adora2a, Olfr242, Pp2d1, Lctl, Dcstamp, Magec2, Kcnh5, Frey1, Hpse, A630091E08Rik, 9130008F23Rik, Gal3st1, Ffar4, Slco2a1, Dclk1, Xaf1,
Jrkl, Il10ra, LOC628205, Tsx, Tbc1d21, Kl, Adh4, Zfp711, Dlx1as, DBPHT1, Ica1l, 4930429E23Rik, Clvs2, Igh-V3660, Foxf2, Lemd1, Fam3d, Slc5a7, Mpst, BC026513, Fgf20, Slc35g2, Ak5, Sh3pxd2a, 1700060C20Rik,
Ptprb, Raly, 4833422C13Rik, Rtl8c, 2500004C02Rik, Clec4g, 2310065F04Rik, Aadac, Aff2, Rsph6a, Col5a2, Wfdc1, Cartpt, Frzb, Ces2e, Spink5, Mroh2b, 1700013G24Rik, Rtl1, Entrep2, Terb1, Ren2, Khdc1a, Nfe2, Kpna7,
Dnajc11, C77484, Snn, E030013I19Rik, Dnai7, C230024C17Rik, Hspb3, Rbm46, A930037O16Rik, H4c3, Tmem213, Gm5919, Gm52599, Itgb6, Atg9a, Glipr1, Xkr6, BC017612, Ehbp1, Slco1a5, Cimip3, Plac1, Nefm, Prl8a2

Down-regulated or lower (473):
1110008E08Rik, 1700003I16Rik, 1700006J14Rik, 1700008H02Rik, 1700009N14Rik, 1700016F12Rik, 1700019M22Rik, 1700023G08Rik, 1700024B18Rik, 1700028K03Rik, 1700084P21Rik, 1700101G07RIK, 1700108N06Rik, 1700120K04Rik, 1810065E05Rik, 2010016I18Rik, 2200001K16Rik, 2210408F21Rik, 2310001H17Rik, 2610028H24Rik, 2810049E08Rik, 3110004A20Rik, 3110099E03Rik, 4633402D09Rik, 4731417B20Rik,
4930412F09Rik, 4930414N08Rik, 4930421P05Rik, 4930428D20Rik, 4930432E11Rik, 4930452L12Rik, 4930458A03Rik, 4930461L14Rik, 4930532I03Rik, 4930533B01Rik, 4930546C10Rik, 4930546K05Rik, 4930558J18Rik, 4930568B11Rik, 4930578N18Rik, 4930579C12Rik, 4930579M01Rik, 4930594M22Rik, 4930597A21Rik, 4931432E15Rik, 4932429P19Rik, 4932431L22Rik, 4933405D12Rik, 4933407I05Rik, 4933421I07Rik,
4933432G23Rik, 4933438K21Rik, 4933440M02Rik, 5033406O09Rik, 5430402P08Rik, 5430431A17Rik, 6430553K19Rik, 6430710C18Rik, 6720467L15RIK, 9330159N05Rik, 9330162G02Rik, 9330209N08Rik, 9430024C03Rik, 9530019H20Rik, 9530020I12Rik, 9930035N15RIK, A130015J22Rik, A230006K03Rik, A330023F24Rik, A430010J10Rik, A430042E23Rik, A430048G15Rik, A430090L17Rik, A530065N20Rik, A630072L19Rik,
A630075K04Rik, A730041O05Rik, A730045E13Rik, A730049H05Rik, A730075L09Rik, Abca13, Abca6, Actl7b, Adam34, Adamts5, Airn, Alcam, Aldh1a3, Aldoart2, Ankk1, Arhgap31, Armc3, Asb17os, Tat, AU015228, AV226208, B230209E15Rik, B430209F14Rik, B830008J18RIK, B930099G20,
BC051070, BC107364, Bcl2a1c, Bhmt, C130060C02Rik, C230012O17Rik, C230057M02Rik, C230088H06Rik, C81436, C87129, Casp4, Catsperb, Ccdc180, Ccdc34os, Cd200l1, Cd209b, Cd209f, Cdc42ep2, Cdh12, Cdx1, Ceacam1, Ceacam13, Ces5a, Cldn15, Cldn20,
Clec2e, Cmklr1, Cmtm1, Cmtm2b, Cntn1, Cntn5, Cpa5, Crygc, Csf2rb, Csprs, Cxcl3, Cyp2c29, Cyp2c54, Cyp3a11, Cyp3a41b, D030051J21Rik, D130007H15RIK, D4Ertd804e, D530014G21Rik, D830016O14Rik, D930007N19Rik, D930015M05Rik, D930032P07Rik, Defb10, Defb26,
Dlx6os1, Dmrtc1b, Dux, E330009E22RIK, E330033J05Rik, EG328082, EG619965, EG620532, EG625670, EG640613, EG665756, EG666435, Eif4a-ps4, Elapor2, Epas1, F830104G03Rik, Fam135b, Fam219aos, Fbxw13, Fbxw14, Fga, Flg, Flg2, Foxc2, Fpr2,
G430049J08Rik, G630016G05Rik, G6pc1, Galnt5, Garin5b, Gbp5, Gdap1, Gimap7, Gkn3, Gm10488, Gm11413, GM1243, Gm12680, GM1354, GM1576, Gm16434, GM257, Gm38415, Gm38416, Gm4166, Gm5118, Gm5409, Gm5447, Gm5860, Gm6419,
Gm6999, GM787, Gm7898, GM8076, GM8799, Gml2, Gng4, Gpr139, Gpr161, Gvin1, Gys2, Habp2, Hapln1, Hba-x, Hhipl1, Hoxa13, Hoxaas2, Hoxaas3, Hoxd4, Hsd17b2, Htr3a, Ifit1bl2, Ifna13, Igh-VX24, Ighv1-69,
Ighv1-72, Ighv1-80, Ighv3-5, Ighv7-3, Igk-V8, Igkc, Igkv1-135, Igkv4-56, Igkv4-68, Igkv4-77, Igkv4-86, Igkv4-92, Ikzf2, Il31ra, Il36b, Insl5, Kcnk15, Kcnmb2, Kdm4d, Khdc1c, Kifc1, Klk1b8, Klra3, Klrb1c, Krt34,
Krtap21-1, Krtap3-2, Krtap5-5, Lalba, Lce3b, Leat1, Lilrb4a, LOC100040223, LOC380994, LOC382131, LOC386392, LOC432562, LOC433503, LOC56304, LOC629091, LOC665276, LOC665918, LOC674794, LOC677600, Lrig2, Lrrc32, Lsmem1, Mbd5, Mbl2, Mdfic2,
Mgat4c, Mical2, Milr1, Mkrn2os, Mmp16, Ms4a20, Mtnr1b, Mug1, Mug7-ps, Myh11, Nalf1, Neurl3, Nhlh1, Nron, Nsg2, Ntng1, Nxpe2, Nxph1, Obox3, ODZ3, Oprk1, Or10aa1, Or10al3, Or10g3, Or10g3b,
Or12d2, Or12e8, Or13a24, Or1e17, Or1e22, Or1e36-ps1, Or1f19, Or1i2, Or1n1b, Or2r3, Or2y1g, Or3a10, Or4b12, Or4c11c, Or4k15b, Or4x13, Or51aa5, Or51ab3, Or51f1d, Or51k7, Or52b4, Or52n5, Or56b2, Or5ae1, Or5an1c,
Or5b106, Or5b124, Or5k1, Or5p51, Or5p58, Or5p69, Or5w17, Or5w18, Or6c203, Or6c215, Or6d12, Or6n2, Or7e165, Or8b40, Or8b57, Or8g28, Or8g2b, Or8g32, Or8g34, Or8g4, Or8k1, Or9s14, Orly, Otud6a, P2rx2,
Pak5, Pappa, Pappa2, Paqr9, Pcdh15, Pcdha8, Pcdhb12, Pcdhb21, Pcdhgb7, Pde11a, Pdzrn4, Pgk2, Phxr5, Pisd-ps2, Pitx1, Pla2g4c, Platr28, Potefam3e, Pou6f2, Ppfia2, Ppp3r2, Pramel52-ps, Prkcg, Prl2c3, Prl4a1,
Prm2, Prok1, Prok2, Proz, Prr9, Prss37, Ptchd4, Ptprtos, Rab9b, Ranbp3l, Redrum, Rgs12, Rgs5, Rhox8, Ribc2, Ripor2, Rnase13, Rpl10a-ps2, Rtp3, S100b, Samd11, Samt4, Saxo1, Scml4, Sema7a,
Serpina11, Serpine3, Sgca, Sgcz, Sh3rf2, Shbg, Sit1, Slc18a2, Slc22a30, Slc28a2, Slc68a2, Slc6a17, Slc9a9, Smr3a, Snhg14, Snord116, Snord3a, Spaca7, Speer4b, Speer4c1, Speer4cos, Speer4e1, Spock3, Spz1, Ssty1,
Ssty2, Ssxb1, St3gal6, Stard6, Stfa2l1, Svet1, Tas2r116, Tdpoz2, Tfap2b, Thbd, Tmc2, Tmcc3, Tmem273, Tmem89, Tnmd, Tnp2, Trim15, Trpm3, Tssk5, Ugt2b34, Ugt2b38, Usp17la, Usp9y, Vmn1r-ps103, Vmn1r148,
Vmn1r174, Vmn1r185, Vmn1r199, Vmn1r201, Vmn1r219, Vmn1r222, Vmn1r23, Vmn1r24, Vmn1r33, Vmn1r5, Vmn2r123, Vmn2r26, Vmn2r30, Vmn2r4, Vmn2r43, Vmn2r63, Vmn2r89, Vtcn1, Wfdc12, Xcr1, Zfp719, Zfy2, Sp2
